Organism: Sus scrofa
Source: Gene Ontology annotations
Aspect: biological process
Evidence codes: ISS sequence or structural similarity

Genes annotated directly (1):
- BIRC5 (baculoviral IAP repeat containing 5): involved in, ISS

Further genes annotated to more specific terms (83):
A0A287B5T7, A0A287BKF7, A0A4X1U928, A0A8W4FKF4, A0A8W4FM65, ABRAXAS1, ABRAXAS2, ANKRD53, AURKB, BECN1, BUB3, CCDC66, CDC23, CDCA8, CDT1, CENPA, CENPC, CENPE, CENPF, CENPQ, CEP192, CEP57, CEP57L1, CHMP1A, CHMP2A,
CHMP2B, CHMP4A, CHMP5, CHMP6, CUL3, EML4, F1SMH1, F2Z5K9, FBXO47, GEM, H3-3A, INCENP, KASH5, KATNB1, KIF14, KIF18A, KIF18B, KIF22, KIF2B, KIF2C, KIFC1, KNL1, KPNB1, LMNA, MAD1L1,
MAJIN, MAP1S, MEIOC, MIS12, NDC80, NUDC, NUF2, NUP160, NUP62, NUP98, PRODH2, PSRC1, RAB11A, RB1, RRS1, SACK1D, SGO1, SKA1, SKA2, SKA3, SPC24, SPC25, SPDL1, SPICE1, SUN1,
TERB1, TERB2, TEX14, TRAPPC12, VPS4A, VPS4B, ZNF207, ZW10

GO term: chromosome localization
Any process in which a chromosome is transported to, or maintained in, a specific location.
Identifier: GO:0050000
Synonyms: chromosome localisation; establishment and maintenance of chromosome localization; establishment and maintenance of chromosome position
Parent terms: is a organelle localization
Child terms with annotated genes: telomere localization (8); chromosome movement towards spindle pole (5); metaphase chromosome alignment (72); chromosome localization to nuclear envelope involved in homologous chromosome segregation (6); chromosome attachment to the nuclear envelope (6); microtubule plus-end directed mitotic chromosome migration (1)
